Organism: Homo sapiens
Source: miEAA, NPInter mature

microRNAs (2):
- hsa-miR-374b-3p
- hsa-miR-374a-3p

microRNA set: NONHSAG015128
